# positive regulation of chondrocyte differentiation

Organism: Gallus gallus
Source: Gene Ontology annotations
Aspect: biological process
Evidence codes: IBA biological aspect of ancestor; IDA direct assay; IEA electronic annotation; IMP mutant phenotype; ISS sequence or structural similarity

Any process that activates or increases the frequency, rate or extent of chondrocyte differentiation.

Genes annotated directly (7):
- ANXA2 (annexin A2): involved in, IDA PMID:10956650
- BMPR1B (bone morphogenetic protein receptor type 1B): involved in, IDA PMID:24129431
- EXFABP (extracellular fatty acid-binding protein): involved in, IMP PMID:12891703
- GDF6 (growth differentiation factor 6): involved in, IEA
- LOXL2 (lysyl oxidase like 2): involved in, IEA; ISS
- PKDCCA (protein kinase domain containing, cytoplasmic A): involved in, IEA
- ZBTB32 (zinc finger and BTB domain containing 32): involved in, IEA

Genes annotated directly: involved in, IBA; IEA (4):
- GDF5 (growth differentiation factor 5)
- SOX5 (SRY-box 5)
- SOX6 (SRY-box 6)
- SOX9 (SRY-box 9)

Identifier: GO:0032332
Synonyms: up regulation of chondrocyte differentiation; up-regulation of chondrocyte differentiation; upregulation of chondrocyte differentiation
Parent terms: is a regulation of chondrocyte differentiation; is a positive regulation of cell differentiation; is a positive regulation of cartilage development
Regulates: positively regulates chondrocyte differentiation
